# developmental growth

Organism: Bos taurus
Source: Gene Ontology annotations
Aspect: biological process
Evidence codes: IEA electronic annotation; ISS sequence or structural similarity

The increase in size or mass of an entire organism, a part of an organism or a cell, where the increase in size or mass has the specific outcome of the progression of the organism over time from one condition to another.

Genes annotated directly (1):
- HOXA11 (homeobox A11): involved in, ISS

Genes annotated directly: involved in, IEA (5):
- BIN3 (bridging integrator 3)
- STRA6 (signaling receptor and transporter of retinol STRA6)
- DMBX1 (diencephalon/mesencephalon homeobox 1)
- KDF1 (keratinocyte differentiation factor 1)
- NIPBL (NIPBL cohesin loading factor)

Further genes annotated to more specific terms (94):
ANXA1 DAG1 EDN1 APOD DLL1 CD81 CFLAR LRP4 EDNRA NRN1 FLRT1 PSAP RARG SSNA1 SEMA5A CPQ CDKN1A TMEM182 MUSTN1 SLC39A12 TSC22D4 SLIT1 COBL SEMA5B EDN2
S100B DDR2 BMP10 PTN NINJ2 ZPR1 BMPR1B LOC100126230 A0AAF6ZA83 CLDN18 CYFIP1 LLPH FGF7 IGF1 TMEM108 CTNNB1 NRP2 FGF1 NOTCH1 SLIT2 LOC112442392 TNN EP300 CHRND NKD1
DCAF13 ADPRHL1 BSG SELENON LEPR FZD9 ATF2 BLOC1S6 VPS54 NBN LOC101906200 PRICKLE1 IER3IP1 HDGFL2 PTGFRN CD9 CDKL3 CYFIP2 ALCAM LEP EFHC2 NPPC GJA1 EFNA5 IMPACT
CER1 KMT2D TGFB2 GHRH S1PR1 GAP43 FGF10 APOA5 PLXNA3 EVC MSTN YAP1 PTGS2 ANXA6 MESP1 ASCL3 GATA4 FLRT3 DIPK2A

Identifier: GO:0048589
Parent terms: is a growth; part of developmental process
Child terms with annotated genes: antral ovarian follicle growth (4); ovarian cumulus expansion (3); blastocyst growth (2); multicellular organism growth (4); organ growth (23); tissue regeneration (25); developmental cell growth (33); skeletal muscle tissue growth (3); synaptic assembly at neuromuscular junction (3); cardiac muscle tissue growth (5); developmental growth involved in morphogenesis (38)
